Organism: Danio rerio
Source: ZFIN single-gene phenotypes, by affected structure or process
Aspect: zebrafish anatomy

Genes whose perturbation gives this phenotype (17):
- wars2 (tryptophanyl tRNA synthetase 2, mitochondrial): (endothelial cell decreased amount) bw18Tg; bw19Tg + MO1-wars2 ZDB-PUB-160709-8
- scfd1 (sec1 family domain containing 1): (morphology) scfd1<nju201Gt/nju201Gt> ZDB-PUB-161117-1
- polg (polymerase (DNA directed), gamma): (decreased thickness) polg<sa9574/sa9574> ZDB-PUB-210121-11
- abcc6a (ATP binding cassette subfamily C member 6a): (Fibronectin increased amount) abcc6a<zf3475/zf3475> (AB) ZDB-PUB-210103-1; (Elastin increased amount) abcc6a<zf3475/zf3475> (AB) ZDB-PUB-210103-1; (Collagen increased amount) abcc6a<zf3475/zf3475> (AB) ZDB-PUB-210103-1
- notch1b (notch receptor 1b): (absent) s843Tg; vc6Tg + MO2-notch1b ZDB-PUB-151204-10
- mcu (mitochondrial calcium uniporter): (decreased mass density) mcu<la2434/la2434> ZDB-PUB-210112-3
- zfpm1 (zinc finger protein, FOG family member 1): (decreased thickness) zfpm1<nju204/nju204> ZDB-PUB-190107-1; (structure) zfpm1<nju204/nju204>; twu34Tg ZDB-PUB-190107-1; (morphology) zfpm1<nju204/nju204>; twu34Tg ZDB-PUB-190107-1; 2 more
- tnnt2a (troponin T type 2a (cardiac)): (aplastic) tnnt2a<b109/b109>; s843Tg ZDB-PUB-080519-1; (absent) s843Tg; vc6Tg + MO1-tnnt2a ZDB-PUB-151204-10
- mstnb (myostatin b): (cardiac muscle cell proliferation increased occurrence) mstnb<bns5/bns5>; hsc4Tg ZDB-PUB-180801-3
- ift88 (intraflagellar transport 88 homolog): (absent) s940Tg; vc6Tg + MO1-ift88 + MO3-ift88 ZDB-PUB-151204-10
- lamp2 (lysosome associated membrane protein 2): (has extra parts of type cardiac muscle cell) lamp2<xu082/xu082> (WIK) ZDB-PUB-190624-9
- cnbpa (CCHC-type zinc finger, nucleic acid binding protein a): (aplastic) WT + MO1-cnbpa ZDB-PUB-070513-1; (chondrocyte decreased amount) WT + MO2-cnbpa ZDB-PUB-111027-14
- cfdp1 (chromatin remodeling protein CFDP1): (sparse) cfdp1<aa106/aa106>; twu34Tg ZDB-PUB-230812-44; (sparse) cfdp1<aa106/+> ZDB-PUB-230812-44
- npnta (nephronectin a): (morphology) WT + MO2-npnta ZDB-PUB-111011-3; (morphology) s883Tg + MO2-npnta ZDB-PUB-111011-3
- efnb2a (ephrin B2a): (absent) s843Tg; vc6Tg + MO5-efnb2a ZDB-PUB-151204-10
- epg5 (ectopic P-granules 5 autophagy tethering factor): (morphology) epg5<ia31/ia31> ZDB-PUB-190227-20
- maml3 (mastermind-like transcriptional coactivator 3): (decreased amount) maml3<cq131/cq131>; f1Tg ZDB-PUB-221228-3

Further genes annotated to more specific terms (6):
- bag3 (BAG cochaperone 3)
- foxc1a (forkhead box C1a)
- nr3c1 (nuclear receptor subfamily 3, group C, member 1 (glucocorticoid receptor))
- snai1b (snail family zinc finger 1b)
- washc5 (WASH complex subunit 5)
- wwtr1 (WW domain containing transcription regulator 1)

Phenotype: trabecular layer
The layer of the myocardium composed of projections of contractile myocytes.   The trabecular layer is bounded internally by the endocardium.  Unlike the trabeculations of higher vertebrates, both atrial and ventricular trabeculae of the zebrafish have more strut-like character, and are more uniform without apparent regional differences.
Identifier: ZFA:0005059
Parent terms: is a anatomical entity; is a portion of tissue; part of myocardium
Child terms with annotated genes: trabecular layer of ventricle (7); trabecular layer of the atrium (1)
